# GW296115X

Organism: Homo sapiens
Source: Probes & Drugs

Targets (17):
- TBK1 (TANK binding kinase 1): biochemical pActivity 5.52
- PIK3CA (phosphatidylinositol-4,5-bisphosphate 3-kinase catalytic subunit alpha): inhibitor; biochemical pActivity 6.6
- RPS6KA2 (ribosomal protein S6 kinase A2): inhibitor
- PRKACG (protein kinase cAMP-activated catalytic subunit gamma): inhibitor; biochemical pActivity 6.18
- MYLK3 (myosin light chain kinase 3): inhibitor; biochemical pActivity 6.08
- ATM (ATM serine/threonine kinase): inhibitor; biochemical pActivity 6.69
- MTOR (mechanistic target of rapamycin kinase): inhibitor; biochemical pActivity 6.13
- TNIK (TRAF2 and NCK interacting kinase): inhibitor; biochemical pActivity 5.77
- BRSK2 (BR serine/threonine kinase 2): inhibitor
- SIK2 (salt inducible kinase 2): inhibitor; biochemical pActivity 6.03
- BRSK1 (BR serine/threonine kinase 1): inhibitor
- GAK (cyclin G associated kinase): inhibitor; biochemical pActivity 6.27
- MAPK10 (mitogen-activated protein kinase 10): inhibitor; biochemical pActivity 5.98
- PDGFRB (platelet derived growth factor receptor beta): cellular pActivity 5.72
- PRKAG1 (protein kinase AMP-activated non-catalytic subunit gamma 1): inhibitor; biochemical pActivity 5.81
- PLK4 (polo like kinase 4): inhibitor; biochemical pActivity 6.24
- PRKAG2 (protein kinase AMP-activated non-catalytic subunit gamma 2): inhibitor; biochemical pActivity 5.78
